# glutaryl-CoA dehydrogenase activity

Organism: Gallus gallus
Source: Gene Ontology annotations
Aspect: molecular function
Evidence codes: IBA biological aspect of ancestor; IEA electronic annotation

Catalysis of the reaction: glutaryl-CoA + 2 H+ + oxidized [electron-transfer flavoprotein] = (2E)-butenoyl-CoA + CO2 + reduced [electron-transfer flavoprotein].

Genes annotated directly (1):
- GCDH (glutaryl-CoA dehydrogenase): enables, IEA; IBA

Identifier: GO:0004361
Parent terms: is a acyl-CoA dehydrogenase activity
